Organism: Homo sapiens
Source: Human Phenotype Ontology gene annotations

Genes with this phenotype in their diseases (3):
- FIG4 (FIG4 phosphoinositide 5-phosphatase): Yunis-Varon syndrome (ORPHA:3472, frequent)
- VAC14 (VAC14 component of PIKFYVE complex): Yunis-Varon syndrome (ORPHA:3472, frequent)
- TRPV4 (transient receptor potential cation channel subfamily V member 4): Familial digital arthropathy-brachydactyly (ORPHA:85169, very frequent)

Phenotype: Shortening of all distal phalanges of the toes
Abnormally short distal phalanx of toe of all toes.
Identifier: HP:0005793
Synonyms: Shortening of all outermost bone of the toes
Parent terms: is a Short distal phalanx of toe
